# Atf3 (activating transcription factor 3)

Organism: Mus musculus
Source: ChIP-Atlas target genes
Method: ChIP-seq peaks within 1 kb of the transcription start site, averaged over public experiments; at most 1,000 genes are listed

Genes ranked by mean peak score (1000):
Stk40, Herpud1, Eif4ebp1, Pdap1, Bud31, Atf3, Mideas, Ddit3, Cdk4, Psmb2, Creb5, Ppp1r15b, Tmcc3, D16Ertd472e, Itih1, Arhgap22, H4c14, Yars1, S100pbp, Mars1, Eif1, Uvssa, Crebzf, Kbtbd7, Slc7a11,
Spag9, Opa3, Asmt, Nudt18, Iars1, Hgf, Lmna, Trib3, Slc1a4, Nktr, Dhrs9, Ifitm6, Rbm39, 9930111J21Rik2, Nlrp3, Fgd3, Bbs5, Uqcrq, Rela, Vrk1, Cln3, Apobr, C3ar1, Lair1, Tank,
Slc17a8, Klra2, Rmc1, Srxn1, Irf2, Flvcr2, Fosb, Trib1, Slc15a3, H1f8, Orai2, Polr2m, Gramd1b, Taco1, 9930111J21Rik1, Fdxr, Nt5dc3, Ticam1, Slc39a13, Pitpnb, Tmem229b, Fcrlb, Dusp8, Knl1, Rcan1,
Atp8b4, Clcn3, Emp3, Gpr35, Fam110a, Zfand3, Arl14ep, AW549877, Aars1, Slc45a4, Hcar2, Gars1, Xrcc6, Desi1, Mast2, Rbm25, Crem, Lilrb4b, Kxd1, Osgin1, Denr, Slc16a14, Rhoq, Cd14, Rtn4,
Isy1, Eml6, Calcrl, P2ry6, Ptp4a1, Slc39a1, Capg, Spi1, Pycr1, Coq5, Tnpo1, Prr5l, Usp36, Casc3, Sap30bp, Recql5, Sh3bp4, Slc38a7, Slco2b1, Kifc5b, Bin1, Btg2, Ankrd40, Klf10, Soat2,
Plekhn1, Acss2, P2ry14, Clec12a, Hmga1b, Hmga1, Ptprf, Pip5kl1, Pea15a, Plek, Ifi207, Eif4e, Ralgds, Trim47, Gas2l3, Rara, Tnfaip3, Esrra, Mctp1, Cdt1, Hif1a, Neil1, Tmco6, Becn1, Garin1b,
Cd1d1, Atrnl1, Plk3, Nfkbiz, Aldh18a1, Fbxo4, Blcap, Ifit3b, Ist1, Vipas39, Sspn, Neurl3, Polr2a, Pld3, 2310022A10Rik, Styxl1, Mdh2, Mapre2, Oxsm, Il23a, Nr1d1, Fblim1, Scimp, Wdr36, Dcaf1,
Cdk12, Ppp1r11, Lmbrd1, Gbp7, Mcemp1, Oasl1, S100a3, Syt11, Gtpbp4, Adam5, Hjurp, A730008H23Rik, Mical1, Cacul1, Furin, D5Ertd579e, Myl12a, Echs1, Atf6, Jmjd1c, Irf5, Rabgef1, Zbtb21, Capns1, Aqp9,
Chek1, Ran, Pafah1b2, Trpm2, Serf2, Cfap126, Picalm, Rchy1, Oxnad1, Dph3, Ier2, Map3k4, Siah2, Wdr77, Atp5pb, Actr1b, Atg16l1, H2aj, Map4, Got1, Tagln2, Atosa, Nf1, Slamf9, Vps4b,
Nars1, Timm8b, Sdhd, Clp1, Ctla2b, Tmem65, Vnn3, Or51r1, Elmod2, Bcl6, Tmem71, Slc35a4, Apbb3, Ccl3, Snx27, Ube2d3, Smarca2, Dock2, Ogfod1, Nudt21, Stmp1, Chac1, Ppp1r15a, Plekha4, Sirpa,
Vim, Shld2, Glud1, Sbno2, Fam53c, Ppfia3, Kifc1, Nme1, Slc16a6, Arsg, Qrich1, Bbs12, Cyp4f18, Micall1, Pilrb1, I830077J02Rik, Eif3j2, Eif3j1, Aff1, Emp1, Kmt2c, Got2, Prnp, Prn, Myl6b,
Smarcad1, Arhgap18, Cd1d2, Lrrc8b, Gsk3a, Cep120, Alkbh3, Cetn4, Gbp3, Tmem140, Cars1, Tmem41b, Cytip, Zfp948, Ccni, 2010109A12Rik, Ss18l2, Pvr, H4c8, Enthd1, Fanci, Gmeb2, Atg5, Card9, Ric8a,
Bet1l, Isg20, Cyrib, Tnfaip6, Dynlt2a2, Dynlt2a3, Shtn1, Hnrnpa2b1, Cbx3, S100a10, Ncapg2, Tcte3, Samd8, Riok2, Plekhg1, Elmo2, Dnmt3l, Lgals8, Pilra, Hrh1, Rbks, Babam2, Ccl4, Tars1, Tmx4,
Hoxa1, Smpdl3a, Rnf44, Ezr, Rpl10a, Lipn, Ifrd1, Prss22, Tubb6, Fcrl1, Jdp2, Anxa7, Rad23a, Oser1, Ubxn4, Sema6b, Zfp219, Tas2r134, Rab15, Ccl12, Atad1, Muc21, Dok2, Galnt3, Smim3,
Hacl2, Naa35, Rab30, Ap1g1, Gusb, Ipo5, Speg, Bsdc1, Bag3, Pkmyt1, Dagla, Gpat3, Ifi204, Lims1, Zc3hav1, Zyx, Slc39a10, Serpinb8, Eif2s2, Chmp4b, Slc31a1, Fkbp15, Slc38a2, F8a, Plekhh3,
Homer1, Septin7, Sestd1, Arl11, Atosb, Phf11b, Mfsd12, Ermard, Rhog, Cdc42, Ufl1, Jun, Ing3, Bcl2l13, Ttc39a, Slfn2, Adamts13, Socs5, Rraga, Maff, C130050O18Rik, Dnajb5, Amz2, Il1rn, Spata31g1,
Gbp2, Gm17455, Akap11, Ermardl1, Ippk, Zfp446, Ddx42, Ccdc47, Nlrx1, Mapkapk5, Nupr1, Ankrd11, Hps6, Tnfsf13b, Ms4a1, M6pr, Agpat4, Slc35e1, Mthfd1l, Ireb2, Shisa5, Ctsl, H3f3b, Ttc9c, Hnrnpul2,
Synj2, Rtp4, Mrpl52, Vmp1, Ermardl2, Elf1, Il18, Bco2, Atxn7l1, Tlr4, Sipa1l1, Slc11a1, Havcr2, Pi16, Wdr27, 1600012H06Rik, Ca13, Ndufa5, Asb15, Rbpj, Tmem154, Pi4k2a, Slc25a45, Cela1, Pik3ca,
Slc17a5, Smim14, Ppp4r3b, Camta1, Scamp5, Nckap1l, Usp2, Lilrb4a, Nlrp1b, Magoh, Wdfy2, Jak2, Dnajb4, Zfp248, Hspa1l, Hspa1a, Cltc, Armc5, Zfp696, Slc49a4, Rgs3, Pde4b, Dusp16, Eif5, Unc13d,
Wdfy4, Btg3, Hspa4, Acer3, Tiprl, Gpt2, Ifit3, Ccnl1, Cyfip1, Uba7, Rps6ka2, Il1b, Gtf2a1, Tomm20, Cpd, Pcyt1a, Shmt2, Eprs1, Tdg, Cd300ld3, Abcb8, Ccdc15, Fas, Brd2, Slc7a1,
Fubp1, Abhd11, Tpcn2, Cox17, Fam107b, Csde1, Hk3, Lsp1, Tgif1, Nfe2l1, Lrrc73, Zfp945, Gns, Commd1, Tet3, Cd300ld, Il6, Cnksr3, Supt5, Smim7, Bbs2, Casp1, Bcl2a1d, Dennd1a, Slc3a2,
Ubr4, BC048403, Naa80, Banp, Fam227b, Emc7, Dtwd1, Cycs, Chmp7, Ddx5, Cep95, Dnajb9, Stx4a, Eif4a3, Ptpn12, Mx2, Ubqln1, Psmd5, Nfkbia, Trim29, Tctn3, Kat7, Entpd1, Gm4925, Arl1,
Arrdc2, Phldb1, Ilf2, Sgms2, Nup58, Disc1, Leng9, Lactb2, Mrpl54, Rapgef3, Acadvl, Ric8b, Sptan1, Cyb5r4, Ugt1a7c, Alg9, Pik3cg, Parp16, Snx10, Ube2f, Dmpk, Arhgap30, Braf, Rab7, Tgfbr2,
Gvin1, Gvin2, Eef1a1, Pnrc1, Qars1, Ifi211, Or8g2, Flot1, Il6ra, Upp1, Csf2ra, Mvk, Mmab, Qtman, Tpst2, Ptprc, Esyt2, Ccdc186, Gpnmb, Ebi3, Nr3c1, Klk1b11, Clec4a1, Mtmr4, Tmem183a,
Pgghg, Dram1, Ppp1r10, Phf11d, Glrp1, Slc35f5, Ppp2r2d, Mapk1ip1, Per1, Nsun4, Gas7, Prkn, Pacrg, Cdk5rap2, Ptpn22, Hsp90aa1, Rhoj, Ap5s1, Pkdcc, Cxcl2, Phf11a, Zfp473, Vrk3, Srp19, Paqr7,
Morf4l1, Slamf7, Rhobtb1, Rad1, Brix1, Cyp4v3, Cxxc5, BC049762, Cd63, Pcgf5, Midn, Hipk1, Rffl, Dctn2, Zkscan1, Glg1, Lpxn, Stx6, Tmem156, Letm1, Tcirg1, Csrp1, Fbxo11, Atf4, Btbd8,
Ascc3, Dnajb2, Itprid2, Hpgds, Tbc1d9, Pdcl3, Zfp335, Rc3h1, Spty2d1, Birc2, Il3ra, Slc9a9, Ube2h, Tgm2, Sorbs1, Xbp1, Ptdss1, Mterf3, Itga4, Zfp119a, Lpar6, Zfp91, Ddx10, Tlr3, Btaf1,
Dph5, Samsn1, Clptm1l, Kctd11, Gpr84, Zbp1, Ubap1, Paxx, Hcst, H2-L, H2-D1, Map3k7, Adnp, Trim80, Drc8, Atp6v0a1, Tyw1, Sbds, Zfp869, Dusp1, Art3, Awat2, Pcmtd1, Or10aa1, Rab11fip1,
Pim3, St7, Slc30a5, Arhgdib, Arhgap26, Cdip1, Wipi2, Lekr1, Ubald2, Ino80, Trim56, Ppp2r5a, Hibch, Pccb, Uckl1, Cox18, Prkab1, Gtpbp8, Zfand5, Ccl2, Xaf1, Sp140, Rps28, Ndufa7, Cmtm3,
Tpt1, P2rx4, Lrrc59, Ddx17, Sars1, Litaf, Zfp672, Sh3bp5l, Ifi203, Cd44, Def8, Sfpq, Polr1has, Polr1h, Zbtb10, Ubn1, Glyr1, Chid1, Tmc6, Rhbdd3, Ewsr1, Slx4ip, Gtf2e2, Bcl2a1b, Rab3gap2,
Vasp, Csnk1e, Akt3, Ttll13, Bcl2a1c, Cd300lb, Pirb, Pira2, Hat1, Dennd4b, Bltp3a, Nfkbie, Zfp516, Leng8, Cfp, Rhbdd1, Scn1b, Mdfic, Uhrf2, Gpatch2l, Pnpla8, Cstb, Pbld2, Hnrnph3, Pira6,
Cic, Rab6a, Ilf3, Tut7, Pira7, Pira4, Pira11, Gm14548, Azin1, Tecpr2, Mafg, Cinp, Ccdc134, Efcab14, Ywhah, Rps19, Impact, Foxp1, Sugt1, Chka, Pcna, Hax1, Wrnip1, Pla1a, Crocc,
Mtres1, Dbt, Itga5, Oas3, Apoe, Mdc1, Wwc2, Lgals3, Malt1, Hspa9, Atxn1, Hnrnpa3, Lrp1, Rbpms, Hspb7, Ypel5, Ube4a, Gosr2, Pira1, Tanc2, Rab1a, Zgrf1, Larp7, Vgll4, Rpl26,
Eif3c, Tlcd3b, G3bp1, Sumo2, Pld2, Mt1, Camk2d, Wdr25, Wars1, AW209491, Heca, Dipk1a, Matk, Bod1l, Arid5a, Ppp2r5b, Atp1a3, Stra6l, Ralgapb, Hps1, Stxbp4, Cox11, Zscan20, Stam, Ubb,
Zeb2, Ubald1, Mmp13, Gna13, B9d2, Ltv1, Msr1, Plaur, Get4, Zfp706, Msh5, Slc35e4, Mrtfa, Klhl21, Jund, Rapgef5, Zfp617, Mknk2, Gnpnat1, Ifi47, Keap1, Mgmt, Mocs1, Mocos, Fam76a,
Btg1, Arih2, Clcn7, Ms4a6d, Ptpre, Laptm5, Myo18a, Rps29, Rad18, Nf2, Acaa1a, Ahcyl2, Zfp511, Tubgcp2, Il15ra, Snrk, Ppard, Trap1, Adam9, Eif4g2, Dgat1, Bcl2a1a, Fcgr4, Ctdsp1, Wfdc17,
Ncdn, AU040320, Aip, Abcb4, Zfand2a, Trem2, Syncrip, Ercc6l2, Wdr59, Sde2, Mt2, Fli1, Acad9, Sun1, Rassf5, Wdfy3, Cd2ap, Mrgbp, Actr3, Tnf, Ctsc, Pon2, Afg1l, Mef2a, Mrm1,
Clec4b1, Slain2, Dnajb12, Zfp719, Myl6, Cd151, Ext1, Mafk, Hspa14, Cdnf, Galm, Daam1, Csrnp1, Ttpal, Fem1b, Spata32, Lactb, Epn1, Slfn10, Ninj1, Sos2, Lpp, Fam13b, Ppp2r5c, Osgin2,
Csnk1g2, Frmd4a, Mynn, Lrrc61, Cenpa, Sfr1, Tor3a, Rps7, Aoah, Angptl4, Zfp438, Sertad1, Fxyd5, Cmklr1, Ergic2, Tlnrd1, Mesd, Spsb3, Nubp2, Herc6, Gclm, Anxa2, Atp5mc1, Clpb, Slc60a2b,
Nup133, Laptm4b, Ampd3, Snx14, Cav2, Nap1l4, Mdn1, Dclre1c, Pld4, Cd5, Asb6, Irf2bpl, Ccl24, Slc20a1, Mapk14, Klf4, Cd300lf, Agmo, Trim69, H4c1, H3c1, Slc26a6, Xpot, Thrap3, Tbck
